Relations of Homo sapiens NDRG2 in curated interaction databases, through Pathway Commons

NDRG2 interacts with AGPAT1 (BioGRID) [PMID 33961781]; AGTR1 (IntAct/BioGRID) [PMID 28298427]; ALG3 (IntAct) [PMID 29547901]; ATP1A1 (BioGRID) [PMID 35271311]; ATP1B1 (BioGRID) [PMID 21771789]; BAG5 (BioGRID) [PMID 26186194, 33961781]; C18orf21 (BioGRID) [PMID 33961781]; CCR1 (BioGRID) [PMID 33961781]; CCR4 (IntAct/BioGRID) [PMID 28298427]; CDH1 (BioGRID) [PMID 25468996]; CDK15 (IntAct/BioGRID) [PMID 28514442, 33961781]; CLN8 (BioGRID) [PMID 23142642]; CTDP1 (HPRD) [PMID 15670829]; CTNNB1 (IntAct) [PMID 23068607]; DDX19B (IntAct/BioGRID) [PMID 26186194, 28514442]; DDX39A (BioGRID) [PMID 32393512]; ESR1 (IntAct) [PMID 21217774]; FBXO11 (BioGRID) [PMID 33099085]; FNDC5 (BioGRID) [PMID 33961781]; GGT7 (BioGRID) [PMID 33961781]; HCN1 (BioGRID) [PMID 33961781]; HNRNPH1 (BioGRID) [PMID 26760575]; HSPA1A (BioGRID) [PMID 33961781]; HSPA1B (BioGRID) [PMID 33961781]; HSPA2 (BioGRID) [PMID 33961781].
NDRG2 interacts with HSPA6 (BioGRID) [PMID 33961781]; HSPA7 (BioGRID) [PMID 33961781]; HSPA8 (IntAct/BioGRID) [PMID 26186194, 28514442, 33961781]; KLHL11 (BioGRID) [PMID 33961781]; MAPT (IntAct) [PMID 26402096, 35063084]; MBNL1 (BioGRID) [PMID 33961781]; MOB2 (HPRD) [PMID 15067004]; NDRG1 (IntAct/BioGRID) [PMID 26186194, 28514442, 33961781]; NRSN1 (BioGRID) [PMID 33961781]; OR2A4 (BioGRID) [PMID 33961781]; PHF11 (BioGRID) [PMID 33961781]; PICK1 (BioGRID) [PMID 33961781]; PIGT (BioGRID) [PMID 33961781]; PINK1 (BioGRID) [PMID 33961781]; PPP2R2B (BioGRID) [PMID 33961781]; RABAC1 (IntAct/BioGRID) [PMID 23068607]; RIPPLY3 (BioGRID) [PMID 33961781]; RNF115 (BioGRID) [PMID 33961781]; SARAF (BioGRID) [PMID 33961781]; SLC25A6 (BioGRID) [PMID 33961781]; SNAI1 (BioGRID) [PMID 33099085]; SSBP2 (BioGRID) [PMID 33961781]; SSUH2 (BioGRID) [PMID 33961781]; STX17 (BioGRID) [PMID 33961781]; TRIM32 (BioGRID) [PMID 25701873].
NDRG2 interacts with TUSC2 (BioGRID) [PMID 33961781].